Kinase: TAK1/Map3k7
Species: Mus musculus
Database: PTMsigDB
Category: kinase substrate sites curated by PhosphoSitePlus

Substrates and sites (4):
- Sqstm1 (sequestosome 1): S351
- Map3k7 (mitogen-activated protein kinase kinase kinase 7): S192
- Ripk1 (receptor (TNFRSF)-interacting serine-threonine kinase 1): S321; S334; S332
- Ksr1 (kinase suppressor of ras 1): S392
